Organism: Rattus norvegicus
Source: Gene Ontology annotations
Aspect: biological process
Evidence codes: IEA electronic annotation

Genes annotated directly (2):
- Got1 (glutamic-oxaloacetic transaminase 1): involved in, IEA
- Got2 (glutamic-oxaloacetic transaminase 2): involved in, IEA

Further genes annotated to more specific terms (9):
Haao, Folh1, Ido1, Kynu, Aspa, Gls, Htt, Kmo, Glud1

GO term: dicarboxylic acid biosynthetic process
The chemical reactions and pathways resulting in the formation of dicarboxylic acids, any organic acid containing two carboxyl (-COOH) groups.
Identifier: GO:0043650
Synonyms: dicarboxylate biosynthesis; dicarboxylate biosynthetic process; dicarboxylic acid anabolism; dicarboxylic acid biosynthesis; dicarboxylic acid formation; dicarboxylic acid synthesis
Parent terms: is a dicarboxylic acid metabolic process; is a carboxylic acid biosynthetic process
Child terms with annotated genes: L-aspartate biosynthetic process (3); quinolinate biosynthetic process (5); L-glutamate biosynthetic process (5)
